1-Salicylate glucuronide
Homo sapiens, Harmonizome dataset HMDB Metabolites of Enzymes

A beta-D-glucosiduronic acid that is the glucuronide conjugate of salicyclic acid. (Chemical Entities of Biological Interest Ontology, CHEBI_73961)

Link: http://www.hmdb.ca/metabolites/HMDB10313
Set type: metabolite
Association: protein-metabolite associations by manual literature curation
Measurement: association by literature curation

Genes (18):
UGT1A6, UGT1A4, UGT1A3, GUSB, UGT1A1, UGT2A1, UGT1A7, UGT1A8, UGT1A5, UGT2B15, UGT2B28, UGT2B17, UGT1A9, UGT2A3, UGT2B11, UGT1A10, UGT2B4, UGT2B7
